# Highly expressed in iPSC foreskin

Organism: Rattus norvegicus
Source: miEAA, Cellular miRNAome Highly expressed mature

microRNAs (8):
rno-miR-92a-3p, rno-miR-148a-3p, rno-miR-10a-5p, rno-miR-191a-5p, rno-miR-22-3p, rno-miR-99b-5p, rno-miR-92b-3p, rno-miR-21-5p
